Organism: Drosophila melanogaster
Source: Alliance of Genome Resources disease annotations
Evidence codes: IEA electronic annotation

Associated genes (5):
- hay (haywire): implicated, CEA (hay<nc2rvP18>) PMID:1458540; CEA (hay<nc2rvP18>|Df(3L)Ez7) PMID:1458540; CEA (hay<nc2>|Df(3L)Ez7) PMID:1458540; 3 more | implicated via orthology, IEA based on SSL2 (Sce)
- mei-9 (meiotic 9): implicated via orthology, IEA based on xpf-1 (Cel)
- mus201 (mutagen-sensitive 201): implicated via orthology, IEA based on RAD2 (Sce)
- Polr2A (RNA polymerase II subunit A): implicated via orthology, IEA based on RPO21 (Sce)
- Xpd (Xeroderma pigmentosum D): implicated, CEA (P{lacW}Xpd<SH2137>|M{Xpd.G47R}unspecified) PMID:25431422; CEA (P{lacW}Xpd<SH2137>|M{Xpd.G675R}unspecified) PMID:25431422 | implicated via orthology, IEA based on RAD3 (Sce)

Further genes annotated to more specific terms (1):
Ercc1

Disease: Cockayne syndrome
A syndrome that is characterized by an abnormally small head size (microcephaly), a failure to gain weight and grow at the expected rate (failure to thrive) leading to very short stature, and delayed development.
Identifier: DOID:2962
Synonyms: Cockayne's syndrome; Dwarfism-Retinal Atrophy-Deafness Syndrome; Neill-Dingwall syndrome; Progeria Like Syndrome; Progeria-Like Syndromes; progeroid nanism
Parent terms: is a autosomal recessive disease; is a syndrome; is a Nervous System Heredodegenerative Disorders; is a Multiple Abnormalities; is a Dwarfism
Child terms with annotated genes: XFE progeroid syndrome (2); cerebrooculofacioskeletal syndrome (3)
